protein targeting to mitochondrion (GO:0006626)
Drosophila melanogaster, FlyEnrichr library GO Biological Process 2018

Set type: genes annotated to a Gene Ontology biological process

Genes (51):
- Hsp60A (Heat shock protein 60A)
- Tim10 (Translocase of inner membrane 10)
- Tim9b (Translocase of inner membrane 9b)
- ttm3 (tiny tim 3)
- CG7394 (uncharacterized protein)
- tomboy20 (tomboy20)
- CG4520 (uncharacterized protein)
- Hsp60D (Heat shock protein 60D)
- ttm50 (tiny tim 50)
- Tim9a (Tim9a)
- Tim17b (Translocase of the inner mitochondrial membrane 17b)
- Tom7 (Translocase of outer membrane 7)
- Tim8 (Tim8)
- CG7791 (uncharacterized protein)
- Gdap1 (Gdap1)
- CG8728 (uncharacterized protein)
- UQCR-C2 (Ubiquinol-cytochrome c reductase core protein 2)
- CG8206 (uncharacterized protein)
- CG11779 (uncharacterized protein)
- Hsp60B (Heat shock protein 60B)
- Tom20 (Translocase of outer membrane 20)
- CG9393 (uncharacterized protein)
- CG8004 (uncharacterized protein)
- CG12379 (uncharacterized protein)
- Ttc1 (Tetratricopeptide repeat domain 1)
- CG9240 (uncharacterized protein)
- CG11110 (uncharacterized protein)
- CG14270 (uncharacterized protein)
- CG5662 (uncharacterized protein)
- blp (black pearl)
- CG31229 (uncharacterized protein)
- CG1724 (uncharacterized protein)
- CG32727 (uncharacterized protein)
- Hsp60C (Heat shock protein 60C)
- Tim23 (Translocase of inner mitochondrial membrane 23)
- Spag1 (Spag1 axonemal dynein assembly factor)
- ttm2 (tiny tim 2)
- Tim17a1 (Tim17a1)
- Tom40 (Translocase of outer membrane 40)
- CG1409 (uncharacterized protein)
- CG7382 (uncharacterized protein)
- CG34132 (uncharacterized protein)
- tomboy40 (tomboy40)
- Roe1 (Roe1)
- CG8531 (uncharacterized protein)
- Tom70 (Translocase of outer membrane 70)
- Tim17b2 (Translocase inner membrane 17)
- Tim13 (Tim13)
- CG6878 (uncharacterized protein)
- Tim17a2 (Tim17a2)
- Tim17b1 (Tim17b1)
